peroxisome biogenesis disorder 13A
Danio rerio, Alliance of Genome Resources disease annotations

A Zellweger syndrome that has material basis in homozygous mutation in the PEX14 gene on chromosome 1p36.

Identifier: DOID:0080487
Synonyms: PBD13A; peroxisome biogenesis disorder 13A (Zellweger); PEX14-RELATED CONDITION
Parent terms: is a peroxisomal biogenesis disorder; is a Zellweger syndrome
Evidence codes: IEA electronic annotation

Associated genes (1):
- pex14 (peroxisomal biogenesis factor 14): implicated via orthology, IEA based on PEX14 (Hsa)
